Relations of Homo sapiens H2AX in curated interaction databases, through Pathway Commons

H2AX interacts with A2M (IntAct/BioGRID) [PMID 21900206]; ABHD10 (IntAct/BioGRID) [PMID 20000738]; ACACA (BioGRID) [PMID 24981860]; ACE2 (BioGRID) [PMID 36057605]; ACTB (IntAct/BioGRID) [PMID 21900206]; ACTR5 (IntAct) [PMID 19014934]; ADARB1 (BioGRID) [PMID 33961781]; ADNP (BioGRID) [PMID 28242625]; AGO1 (BioGRID) [PMID 33961781]; AGPAT1 (BioGRID) [PMID 33961781]; AIFM1 (IntAct/BioGRID) [PMID 20000738]; AIRE (IntAct) [PMID 20085707]; ALDOA (IntAct/BioGRID) [PMID 20000738]; ALG9 (HPRD) [PMID 14519663]; ALYREF (IntAct/BioGRID) [PMID 20000738]; ANKHD1 (IntAct/BioGRID) [PMID 28514442, 33961781]; ANLN (BioGRID) [PMID 31586073]; ANP32A (BioGRID) [PMID 28242625]; ANP32CP (BioGRID) [PMID 28242625]; ANXA2 (IntAct/BioGRID) [PMID 20000738]; ANXA2P2 (IntAct) [PMID 20000738]; ANXA4 (IntAct/BioGRID) [PMID 20000738]; ANXA5 (IntAct/BioGRID) [PMID 20000738]; ANXA6 (IntAct/BioGRID) [PMID 20000738]; APBB1 (IntAct/DIP) [PMID 19234442].
H2AX interacts with ARID1A (BioGRID) [PMID 28242625]; ARID1B (BioGRID) [PMID 28242625]; ARID4A (BioGRID) [PMID 28242625]; ARID4B (BioGRID) [PMID 28242625]; ARRB1 (IntAct/BioGRID) [PMID 17620599]; ARRB2 (IntAct/BioGRID) [PMID 17620599]; ATF2 (BioGRID) [PMID 18397884]; ATG16L1 (BioGRID) [PMID 30196744]; ATM (BIND/IntAct/DIP/BioGRID/HPRD) [PMID 9488723, 15064416, 16858402, 18344987, 20081839, 21676867 and 8 more]; ATP5PO (BioGRID) [PMID 20000738]; ATR (BioGRID) [PMID 19805520, 22184063]; ATRX (BioGRID) [PMID 28190324]; B3GNT2 (BioGRID) [PMID 33961781]; BANP (BioGRID) [PMID 25299772]; BARD1 (BioGRID) [PMID 12485996]; BAZ1A (BioGRID) [PMID 25533843]; BAZ1B (DIP/BioGRID) [PMID 19092802, 31045206, 32518374]; BAZ2A (BioGRID) [PMID 28242625]; BCAR1 (BioGRID) [PMID 33001583]; BCOR (BioGRID) [PMID 24981860]; BEX1 (BioGRID) [PMID 33961781]; BIRC5 (BioGRID) [PMID 20394854, 21852011]; BLM (BioGRID/HPRD) [PMID 15364958, 29523790]; BMI1 (BioGRID) [PMID 21383063, 21676867, 27108688]; BPTF (BioGRID) [PMID 28242625].
H2AX interacts with BRCA1 (IntAct/BioGRID) [PMID 10959836, 11927591, 12419185, 12485996, 18001824, 18001825 and 10 more]; BRCA2 (IntAct/BioGRID) [PMID 18406329, 20936109, 22193777]; BRD1 (BioGRID) [PMID 20224553]; BRD2 (BioGRID) [PMID 28242625]; BRD3 (BioGRID) [PMID 31753913]; BTF3 (IntAct/BioGRID) [PMID 20000738]; C16orf87 (IntAct/BioGRID) [PMID 28514442, 33961781]; C18orf21 (BioGRID) [PMID 33961781]; C1orf174 (BioGRID) [PMID 33961781]; CALM1 (BioGRID) [PMID 16522924, 20000738]; CALM2 (IntAct/BioGRID) [PMID 16522924, 20000738]; CALM3 (BioGRID) [PMID 16522924, 20000738]; CALR (IntAct/BioGRID) [PMID 16522924, 20000738, 35831314]; CAPZA2 (BioGRID) [PMID 33961781]; CAVIN3 (BioGRID) [PMID 31332168]; CBX1 (HPRD) [PMID 17158748]; CBX2 (BioGRID) [PMID 21383063]; CBX3 (BioGRID) [PMID 28242625]; CBX5 (BioGRID/HPRD) [PMID 17158748, 21704408]; CC2D1A (BioGRID) [PMID 35831314]; CCDC86 (IntAct/BioGRID) [PMID 28514442, 33961781]; CCT5 (IntAct/BioGRID) [PMID 20000738]; CDK9 (BioGRID) [PMID 26209609]; CDYL (BioGRID) [PMID 28242625]; CENPA (BioGRID) [PMID 16622419, 34079125].
H2AX interacts with CETN1 (IntAct/BioGRID) [PMID 28514442, 33961781]; CETN2 (IntAct/BioGRID) [PMID 28514442, 33961781]; CFAP45 (BioGRID) [PMID 20000738]; CFL1 (IntAct/BioGRID) [PMID 20000738]; CHAF1A (BioGRID) [PMID 28242625]; CHD1L (IntAct/DIP/BioGRID) [PMID 19666485, 28514442, 33961781]; CHD4 (BioGRID) [PMID 28242625]; CHD8 (BioGRID) [PMID 28242625]; CHMP4C (BioGRID) [PMID 31586073]; CIT (BioGRID) [PMID 31586073]; CKAP2 (BioGRID) [PMID 28242625]; CKMT2 (BioGRID) [PMID 33961781]; CLU (IntAct/BioGRID) [PMID 20000738]; CMBL (IntAct/BioGRID) [PMID 20000738]; COPG1 (IntAct/BioGRID) [PMID 21900206]; COX4I1 (BioGRID) [PMID 34079125]; CPS1 (IntAct/BioGRID) [PMID 20000738]; CRAMP1 (IntAct/BioGRID) [PMID 28514442, 33961781]; CSNK2A1 (BioGRID) [PMID 22404984, 25252977, 28242625]; CSNK2A3 (BioGRID) [PMID 28242625]; CTBP1 (IntAct/BioGRID) [PMID 31041561, 34133714]; CTCF (IntAct/BioGRID) [PMID 28514442, 33961781]; CTNNBL1 (BioGRID) [PMID 28242625]; CTSD (IntAct/BioGRID) [PMID 20000738]; CXXC1 (IntAct/BioGRID) [PMID 28514442].
H2AX interacts with CYP19A1 (IntAct/BioGRID) [PMID 28514442]; DCPS (BioGRID) [PMID 29478914]; DDB1 (BioGRID) [PMID 28242625]; DDX21 (BioGRID/HPRD) [PMID 17158748, 23145133]; DDX23 (BioGRID) [PMID 34079125]; DEK (HPRD) [PMID 17158748]; DHX30 (BioGRID) [PMID 16522924]; DHX9 (BioGRID) [PMID 15613478, 35831314]; DIS3L (IntAct/BioGRID) [PMID 26496610]; DKC1 (IntAct/BioGRID) [PMID 28514442]; DMAP1 (BioGRID) [PMID 19845771, 28242625]; DNMT1 (IntAct) [PMID 22094255, 27728808]; DNMT3A (BioGRID) [PMID 28242625]; DNMT3B (BioGRID) [PMID 28242625]; DPF2 (BioGRID) [PMID 28242625]; DYNC2I1 (BioGRID) [PMID 33961781]; DYRK1A (BioGRID) [PMID 30979931]; E2F1 (BIND) [PMID 12808131]; EEF1A1 (BioGRID) [PMID 18406329]; EEF1B2 (IntAct/BioGRID) [PMID 20000738]; EGFR (BioGRID) [PMID 21704408, 28065597]; EHMT2 (BioGRID) [PMID 28242625]; EIF2S2 (IntAct/BioGRID) [PMID 20000738]; EIF3L (BioGRID) [PMID 16522924, 35831314]; EIF4A1 (IntAct/BioGRID) [PMID 20000738].
H2AX interacts with ELAVL1 (IntAct/BioGRID) [PMID 20000738]; ELAVL2 (IntAct/BioGRID) [PMID 28514442]; ELOVL5 (BioGRID) [PMID 33961781]; ENO1 (IntAct/BioGRID) [PMID 20000738]; ENY2 (BioGRID) [PMID 26344197]; EP300 (BioGRID) [PMID 30110629]; ERO1A (IntAct/BioGRID) [PMID 20000738]; ERP29 (IntAct/BioGRID) [PMID 20000738]; ERRFI1 (BioGRID) [PMID 28842482]; ESR1 (IntAct/BioGRID) [PMID 21182205]; ESR2 (BioGRID) [PMID 29509190]; EXO1 (IntAct) [PMID 21052091]; EYA1 (IntAct/DIP/BioGRID) [PMID 19234442, 27795300]; EYA3 (IntAct/DIP/BioGRID) [PMID 19234442]; EZH2 (IntAct) [PMID 22094255]; FANCD2 (IntAct/BioGRID) [PMID 17304220, 19609304, 31180492]; FANCI (IntAct) [PMID 31240132]; FGF3 (IntAct/BioGRID) [PMID 28514442, 33961781]; FGF8 (IntAct/BioGRID) [PMID 28514442, 33961781]; FH (BioGRID) [PMID 26237645]; FKBP10 (IntAct/BioGRID) [PMID 20000738]; FOXA1 (BioGRID) [PMID 27926873]; FOXO3 (BioGRID) [PMID 18344987]; FZR1 (BioGRID) [PMID 33306668]; GAN (IntAct/BioGRID) [PMID 28514442, 33961781].
H2AX interacts with GANAB (IntAct/BioGRID) [PMID 20000738]; GATAD2A (BioGRID) [PMID 28242625]; GATAD2B (BioGRID) [PMID 28242625]; GINS2 (IntAct/BioGRID) [PMID 28514442, 33961781]; GINS3 (IntAct/BioGRID) [PMID 28514442, 33961781]; GINS4 (IntAct/BioGRID) [PMID 28514442, 33961781]; GLB1 (IntAct/BioGRID) [PMID 20000738]; GON4L (IntAct/BioGRID) [PMID 24981860, 28242625, 28514442, 33961781]; GPATCH8 (IntAct/BioGRID) [PMID 30021884]; GRB2 (BioGRID) [PMID 34348893]; GTF3C1 (BioGRID) [PMID 28242625]; H1-1 (HPRD) [PMID 17158748]; H1-2 (IntAct/BioGRID/HPRD) [PMID 17158748, 28514442, 33961781]; H1-6 (IntAct/BioGRID) [PMID 28514442, 33961781]; H2AC11 (BioGRID) [PMID 33961781]; H2AC13 (BioGRID) [PMID 33961781]; H2AC15 (BioGRID) [PMID 33961781]; H2AC16 (BioGRID) [PMID 33961781]; H2AC17 (BioGRID) [PMID 33961781]; H2AC18 (DIP) [PMID 19666485]; H2AC19 (DIP) [PMID 19666485]; H2AC20 (BioGRID) [PMID 20224553, 33961781]; H2AC21 (IntAct/BioGRID) [PMID 28514442, 33961781]; H2AC25 (DIP) [PMID 19666485]; H2AC4 (BioGRID) [PMID 27248496].
H2AX interacts with H2AC8 (BioGRID) [PMID 27248496]; H2AZ1 (DIP/BioGRID) [PMID 19666485, 29985131]; H2BC10 (BioGRID/HPRD) [PMID 16522924, 17158748, 33961781, 34079125]; H2BC11 (IntAct/BioGRID) [PMID 24981860]; H2BC12 (DIP) [PMID 19666485]; H2BC12L (IntAct/BioGRID) [PMID 30021884]; H2BC14 (IntAct/BioGRID) [PMID 16522924, 30021884, 35831314]; H2BC17 (IntAct/BioGRID) [PMID 28514442, 33961781]; H2BC18 (IntAct/BioGRID) [PMID 30021884]; H2BC20P (IntAct/BioGRID) [PMID 30021884]; H2BC21 (IntAct/BioGRID) [PMID 16522924, 20224553, 28242625, 30021884]; H2BC3 (DIP/BioGRID) [PMID 19666485, 27248496]; H2BC4 (BioGRID/HPRD) [PMID 16522924, 17158748, 33961781, 34079125]; H2BC5 (IntAct/BioGRID) [PMID 28514442, 30021884, 33961781]; H2BC6 (BioGRID/HPRD) [PMID 16522924, 17158748, 33961781, 34079125]; H2BC7 (BioGRID/HPRD) [PMID 16522924, 17158748, 33961781, 34079125]; H2BC8 (BioGRID/HPRD) [PMID 16522924, 17158748, 33961781, 34079125]; H2BC9 (IntAct/BioGRID) [PMID 30021884]; H3-3A (DIP/BioGRID/HPRD) [PMID 17158748, 19666485, 24981860, 29937341]; H3-3B (DIP/BioGRID/HPRD) [PMID 17158748, 19666485, 24981860, 29937341]; H3-4 (IntAct/BioGRID) [PMID 20224553, 30021884]; H3-7 (IntAct/BioGRID) [PMID 28514442, 33961781]; H3C1 (BioGRID) [PMID 16622419, 20224553, 20587414, 23319141, 26095369, 29229926 and 1 more]; H3C10 (BioGRID) [PMID 16622419, 20224553, 20587414, 23319141, 26095369, 29229926 and 1 more]; H3C11 (BioGRID) [PMID 16622419, 20224553, 20587414, 23319141, 26095369, 29229926 and 1 more].
H2AX interacts with H3C12 (BioGRID) [PMID 16622419, 20224553, 20587414, 23319141, 26095369, 29229926 and 1 more]; H3C13 (BioGRID) [PMID 21704408, 24981860, 29104064]; H3C14 (BioGRID) [PMID 21704408, 24981860, 29104064]; H3C15 (BioGRID) [PMID 21704408, 24981860, 29104064]; H3C2 (BioGRID) [PMID 16622419, 20224553, 20587414, 23319141, 26095369, 29229926 and 1 more]; H3C3 (BioGRID) [PMID 16622419, 20224553, 20587414, 23319141, 26095369, 29229926 and 1 more]; H3C4 (BioGRID) [PMID 16622419, 20224553, 20587414, 23319141, 26095369, 29229926 and 1 more]; H3C6 (BioGRID) [PMID 16622419, 20224553, 20587414, 23319141, 26095369, 29229926 and 1 more]; H3C7 (BioGRID) [PMID 16622419, 20224553, 20587414, 23319141, 26095369, 29229926 and 1 more]; H3C8 (BioGRID) [PMID 16622419, 20224553, 20587414, 23319141, 26095369, 29229926 and 1 more]; H4C1 (IntAct/BioGRID) [PMID 16522924, 18285460, 20000738, 20224553, 24981860, 26095369 and 5 more]; H4C11 (IntAct/BioGRID) [PMID 16522924, 18285460, 20000738, 20224553, 24981860, 26095369 and 5 more]; H4C12 (IntAct/BioGRID) [PMID 16522924, 18285460, 20000738, 20224553, 24981860, 26095369 and 5 more]; H4C13 (IntAct/BioGRID) [PMID 16522924, 18285460, 20000738, 20224553, 24981860, 26095369 and 5 more]; H4C14 (IntAct/BioGRID) [PMID 16522924, 18285460, 20000738, 20224553, 24981860, 26095369 and 5 more]; H4C15 (IntAct/BioGRID) [PMID 16522924, 18285460, 20000738, 20224553, 24981860, 26095369 and 5 more]; H4C16 (IntAct/BioGRID) [PMID 16522924, 18285460, 20000738, 20224553, 24981860, 26095369 and 5 more]; H4C2 (IntAct/BioGRID) [PMID 16522924, 18285460, 20000738, 20224553, 24981860, 26095369 and 5 more]; H4C3 (IntAct/BioGRID) [PMID 16522924, 18285460, 20000738, 20224553, 24981860, 26095369 and 5 more]; H4C4 (IntAct/BioGRID) [PMID 16522924, 18285460, 20000738, 20224553, 24981860, 26095369 and 5 more]; H4C5 (IntAct/BioGRID) [PMID 16522924, 18285460, 20000738, 20224553, 24981860, 26095369 and 5 more]; H4C6 (IntAct/BioGRID) [PMID 16522924, 18285460, 20000738, 20224553, 24981860, 26095369 and 5 more]; H4C8 (IntAct/BioGRID) [PMID 16522924, 18285460, 20000738, 20224553, 24981860, 26095369 and 5 more]; H4C9 (IntAct/BioGRID) [PMID 16522924, 18285460, 20000738, 20224553, 24981860, 26095369 and 5 more]; HAT1 (IntAct/BioGRID) [PMID 20224553].
H2AX interacts with HCFC1 (BioGRID) [PMID 28242625]; HDAC1 (HPRD) [PMID 17158748]; HDAC2 (BioGRID) [PMID 28242625, 31504778]; HDGFL2 (BioGRID) [PMID 26721387, 33961781]; HEXA (IntAct/BioGRID) [PMID 20000738]; HEXIM1 (BioGRID) [PMID 29845934]; HIBCH (IntAct/BioGRID) [PMID 20000738]; HIF1A (BioGRID) [PMID 27918549]; HIRIP3 (IntAct/BioGRID) [PMID 24981860]; HLA-G (BIND/IntAct) [PMID 15718280, 16455647]; HLTF (BioGRID) [PMID 33961781]; HMG20A (IntAct/BioGRID) [PMID 24981860]; HMGA1 (BioGRID) [PMID 33961781]; HMGA2 (IntAct) [PMID 26045162]; HMGN1 (BioGRID) [PMID 33961781]; HNRNPA1 (IntAct/BioGRID) [PMID 20000738]; HNRNPA2B1 (IntAct/BioGRID) [PMID 20000738]; HNRNPAB (IntAct/BioGRID) [PMID 20000738]; HNRNPC (IntAct/BioGRID) [PMID 20000738]; HNRNPD (IntAct/BioGRID) [PMID 20000738, 26318153]; HNRNPDL (IntAct/BioGRID) [PMID 20000738]; HNRNPH3 (IntAct/BioGRID) [PMID 20000738]; HNRNPR (IntAct/BioGRID) [PMID 16522924, 20000738, 35831314]; HNRNPUL2 (BioGRID) [PMID 35831314]; HSD17B10 (IntAct/BioGRID) [PMID 20000738].
H2AX interacts with HSP90AA1 (IntAct/BioGRID) [PMID 20000738]; HSP90B1 (IntAct/BioGRID) [PMID 20000738]; HSPA1A (IntAct/BioGRID) [PMID 20000738]; HSPA1B (IntAct/BioGRID) [PMID 20000738]; HSPA1L (IntAct/BioGRID) [PMID 20000738]; HSPA5 (BioGRID) [PMID 16522924, 35831314]; HSPA6 (HPRD) [PMID 17158748]; HSPA7 (BioGRID) [PMID 20000738]; HSPA9 (IntAct/BioGRID) [PMID 20000738]; HTATSF1 (BioGRID) [PMID 28242625]; HUWE1 (BioGRID) [PMID 27146073]; HYOU1 (IntAct/BioGRID) [PMID 20000738]; IFI16 (IntAct/BioGRID) [PMID 25665578]; IFI6 (BioGRID) [PMID 33961781]; ILF2 (IntAct/BioGRID) [PMID 20000738, 26186194, 28514442, 33961781]; INO80 (IntAct) [PMID 19014934]; IPO9 (IntAct/BioGRID) [PMID 28514442, 33961781]; KANSL1 (BioGRID) [PMID 28242625]; KAT2A (IntAct/BioGRID) [PMID 20224553]; KAT2B (IntAct/BioGRID) [PMID 20224553]; KAT5 (IntAct/BioGRID) [PMID 18406329, 20224553, 23777805]; KAT8 (IntAct/BioGRID) [PMID 20224553]; KDM2A (BioGRID) [PMID 28242625, 29662616]; KDM2B (IntAct/BioGRID) [PMID 24981860, 29985131]; KIF14 (BioGRID) [PMID 31586073].
H2AX interacts with KIF20A (BioGRID) [PMID 31586073]; KIF23 (BioGRID) [PMID 31586073]; KIFAP3 (BioGRID) [PMID 20081839]; KRI1 (BioGRID) [PMID 33961781]; KRR1 (IntAct/BioGRID) [PMID 28514442, 33961781]; LAMP1 (BioGRID) [PMID 34079125]; LARP1B (IntAct/BioGRID) [PMID 28514442, 33961781]; LARP7 (BioGRID) [PMID 29845934, 33961781]; LDHB (IntAct/BioGRID) [PMID 20000738]; LGALS3BP (IntAct/BioGRID) [PMID 20000738]; LIG3 (IntAct/BioGRID) [PMID 28514442, 33961781]; LILRA3 (HPRD) [PMID 17158748]; LILRB1 (IntAct) [PMID 16455647]; LILRB2 (IntAct) [PMID 16455647]; LIN28A (IntAct/BioGRID) [PMID 33961781, 34816099]; LINC03122 (IntAct/BioGRID) [PMID 26186194, 28514442, 33961781]; LLPH (BioGRID) [PMID 33961781]; LMNA (IntAct/BioGRID) [PMID 20000738, 22193777, 23658700, 25948554]; LZTS3 (BioGRID) [PMID 33961781]; MACROD1 (IntAct/BioGRID) [PMID 28514442, 33961781]; MACROH2A1 (IntAct/BioGRID/HPRD) [PMID 17158748, 28242625, 28514442, 33961781]; MAD2L2 (BioGRID) [PMID 29160738]; MAGEB10 (IntAct/BioGRID) [PMID 28514442, 33961781]; MAGEB2 (BioGRID) [PMID 33961781]; MAP1LC3A (BioGRID) [PMID 28796254].
H2AX interacts with MAPK8 (IntAct/DIP/BioGRID) [PMID 17145805, 19234442, 20512932]; MAPT (IntAct) [PMID 26269332]; MASP1 (IntAct/BioGRID) [PMID 21900206]; MATR3 (IntAct/BioGRID) [PMID 20000738]; MAX (BIND) [PMID 12808131]; MBD2 (BioGRID) [PMID 28242625]; MBD3 (BioGRID) [PMID 28242625]; MBNL1 (BioGRID) [PMID 33961781]; MCM2 (IntAct/BioGRID) [PMID 25963833, 28514442, 33961781]; MCM4 (IntAct/BioGRID) [PMID 28514442, 33961781]; MCM5 (BioGRID) [PMID 25963833, 33961781]; MCM6 (IntAct/BioGRID) [PMID 28242625, 28514442, 33961781]; MCM7 (BioGRID) [PMID 33961781]; MCPH1 (BioGRID) [PMID 22154951, 25733871]; MDC1 (IntAct/DIP/BioGRID/HPRD) [PMID 12475977, 12607005, 14519663, 15201865, 16377563, 18001824 and 14 more]; MDN1 (BioGRID) [PMID 28242625]; MEPCE (BioGRID) [PMID 29845934]; METTL14 (BioGRID) [PMID 36597993]; MIER1 (IntAct/BioGRID) [PMID 24981860, 28514442, 33961781]; MIER3 (IntAct/BioGRID) [PMID 28514442, 33961781]; MKI67 (IntAct/BioGRID) [PMID 26949251]; MLH1 (BioGRID) [PMID 26095369]; MLLT1 (BioGRID) [PMID 25921070]; MMS22L (IntAct/BioGRID) [PMID 28514442, 33961781]; MNDA (IntAct/BioGRID) [PMID 25665578].
H2AX interacts with MORC2 (BioGRID) [PMID 31616951]; MORF4L1 (IntAct) [PMID 22193777]; MRE11 (IntAct/DIP/BioGRID/HPRD) [PMID 12419185, 15201865, 16377563, 18583988, 19234442, 22157895 and 1 more]; MRPL35 (BioGRID) [PMID 33961781]; MRPS35 (IntAct/BioGRID) [PMID 28514442]; MRPS7 (BioGRID) [PMID 33961781]; MSH2 (BioGRID) [PMID 26095369]; MSH6 (BioGRID) [PMID 26095369, 28242625]; MSI2 (IntAct/BioGRID) [PMID 20000738]; MSN (IntAct/BioGRID) [PMID 20000738]; MTA1 (BioGRID) [PMID 28242625]; MTA2 (BioGRID) [PMID 28242625, 31504778]; MTA3 (BioGRID) [PMID 28242625]; MYC (BIND) [PMID 12808131]; MYSM1 (BioGRID) [PMID 32466590]; NABP2 (IntAct) [PMID 18449195]; NACA (IntAct/BioGRID) [PMID 20000738]; NAP1L1 (IntAct/BioGRID) [PMID 24981860, 28242625, 28514442, 33961781]; NAXE (IntAct/BioGRID) [PMID 20000738]; NBN (IntAct/BioGRID/HPRD) [PMID 11110662, 12419185, 15201865, 15733840, 16377563, 16932743 and 10 more]; NCL (BioGRID) [PMID 23145133]; NEDD4L (BioGRID) [PMID 32811647]; NEDD8 (IntAct) [PMID 18274552]; NEIL1 (BioGRID) [PMID 33961781]; NEK4 (IntAct/BioGRID) [PMID 25798074].
H2AX interacts with NGFR (IntAct/BioGRID) [PMID 21900206]; NHEJ1 (IntAct) [PMID 18064046]; NHSL3 (BioGRID) [PMID 33961781]; NIPBL (BioGRID) [PMID 28242625]; NLRP2 (IntAct) [PMID 15733840]; NONO (IntAct/BioGRID) [PMID 20000738]; NPAT (IntAct/BioGRID) [PMID 28514442, 33961781]; NPM1 (IntAct/BioGRID) [PMID 16522924, 26186194, 28514442, 33961781, 35831314]; NPM3 (BioGRID) [PMID 33961781]; NPSR1 (BioGRID) [PMID 33961781]; NR2C2 (BioGRID) [PMID 30463901]; NUMA1 (BioGRID) [PMID 35271311]; NUP42 (BioGRID) [PMID 33961781]; NUPR1 (BioGRID) [PMID 32780723]; OTUB1 (IntAct/BioGRID) [PMID 21900206]; P3H1 (IntAct/BioGRID) [PMID 20000738]; P4HA2 (IntAct/BioGRID) [PMID 20000738]; P4HB (IntAct/BioGRID) [PMID 20000738]; PABPC1 (IntAct/BioGRID) [PMID 16522924, 20000738, 35831314]; PABPC4L (IntAct/BioGRID) [PMID 28514442, 33961781]; PAIP1 (IntAct/BioGRID) [PMID 26186194, 28514442, 33961781]; PAIP2B (BioGRID) [PMID 33961781]; PAK1 (IntAct/BioGRID) [PMID 25852190]; PALB2 (IntAct/BioGRID) [PMID 22193777, 24485656, 29499138, 32041954]; PAPPA (BioGRID) [PMID 16522924].
H2AX interacts with PARP1 (IntAct/DIP/BioGRID/HPRD) [PMID 16377563, 16522924, 17158748, 18406329, 19666485, 20000738 and 8 more]; PARP2 (IntAct/DIP/BioGRID) [PMID 19666485, 28514442, 33961781]; PATJ (IntAct) [PMID 28514442]; PAXIP1 (IntAct/BioGRID) [PMID 22064073]; PBK (BioGRID) [PMID 17145805]; PBRM1 (BioGRID) [PMID 28242625]; PCBP2 (IntAct/BioGRID) [PMID 20000738]; PCGF1 (BioGRID) [PMID 24981860, 29985131]; PDCD6 (IntAct/BioGRID) [PMID 20000738]; PDIA4 (IntAct/BioGRID) [PMID 20000738, 34079125]; PDIA6 (IntAct/BioGRID) [PMID 20000738]; PEF1 (IntAct/BioGRID) [PMID 20000738]; PELI1 (BioGRID) [PMID 30952868]; PELP1 (BioGRID) [PMID 28242625]; PGK1 (IntAct/BioGRID) [PMID 20000738]; PHF14 (IntAct/BioGRID/HPRD) [PMID 17158748, 24981860, 28242625, 28514442, 33961781]; PHF20L1 (BioGRID) [PMID 28242625]; PHF21A (BioGRID) [PMID 28242625]; PHGDH (BioGRID) [PMID 36147463]; PIAS1 (BioGRID) [PMID 34537242]; PKM (IntAct/BioGRID) [PMID 20000738]; PLOD1 (IntAct/BioGRID) [PMID 20000738]; PML (BioGRID) [PMID 21704408, 31009828]; POFUT1 (IntAct/BioGRID) [PMID 20000738]; POGZ (BioGRID) [PMID 28242625].
H2AX interacts with POLH (IntAct) [PMID 24485656]; POLR2A (BioGRID) [PMID 15613478, 31045206]; PPIA (IntAct/BioGRID) [PMID 20000738]; PPM1D (IntAct/BioGRID) [PMID 20101220, 20118229, 20460517]; PPM1G (IntAct/BioGRID) [PMID 18406329, 24981860, 28514442, 33961781, 35271311]; PPP1CA (BioGRID/HPRD) [PMID 12926989, 31332168]; PPP2CA (IntAct) [PMID 18758438]; PPP4R2 (IntAct) [PMID 18614045]; PPP4R3B (IntAct) [PMID 18614045]; PRC1 (BioGRID) [PMID 31586073]; PRDX3 (IntAct/BioGRID) [PMID 20000738]; PRDX4 (IntAct/BioGRID) [PMID 20000738]; PRDX6 (IntAct/BioGRID) [PMID 20000738]; PRKCB (IntAct/BioGRID) [PMID 31980649]; PRKCSH (IntAct/BioGRID) [PMID 20000738]; PRKDC (IntAct/BioGRID) [PMID 14627815, 15613478, 18406329, 20085707, 20356835, 22184063 and 1 more]; PRKRA (BioGRID) [PMID 33961781]; PRMT5 (HPRD) [PMID 17158748]; PSMB3 (IntAct/BioGRID) [PMID 20000738]; PSMB4 (IntAct/BioGRID) [PMID 20000738]; PTCD3 (BioGRID) [PMID 16522924, 35831314]; PTEN (BioGRID) [PMID 31217297]; PTGES2 (IntAct/BioGRID) [PMID 20000738]; PTPA (BioGRID) [PMID 16310392]; PYHIN1 (BioGRID) [PMID 25665578].
H2AX interacts with QARS1 (IntAct/BioGRID) [PMID 21900206]; RAB11B (IntAct/BioGRID) [PMID 20000738]; RAD17 (BioGRID) [PMID 18344987]; RAD23B (BioGRID) [PMID 28242625]; RAD50 (IntAct/DIP/BioGRID) [PMID 10959836, 15201865, 16377563, 18583988, 19234442, 31501894]; RAD51 (IntAct/BioGRID) [PMID 10959836, 21317870, 22193777, 28190324, 28796254, 29499138 and 2 more]; RAN (BioGRID/HPRD) [PMID 17158748, 33961781]; RANBP2 (BioGRID) [PMID 28242625]; RANGAP1 (BioGRID) [PMID 28242625]; RARA (BioGRID) [PMID 16522924, 26186194, 28514442, 33961781, 35831314]; RB1 (DIP) [PMID 22773103]; RBBP8 (IntAct/DIP/BioGRID) [PMID 22773103, 31501894]; RBM19 (IntAct/BioGRID) [PMID 28514442, 33961781]; RBX1 (BioGRID) [PMID 30349055]; RCC1 (BioGRID/HPRD) [PMID 17158748, 28242625]; RCOR1 (BioGRID) [PMID 28242625]; RECQL4 (BioGRID) [PMID 29229926]; REXO4 (BioGRID) [PMID 33961781]; RIN3 (BioGRID) [PMID 32552912]; RING1 (IntAct/BioGRID) [PMID 24981860]; RMDN1 (IntAct/BioGRID) [PMID 20000738]; RNASEH2A (BioGRID) [PMID 30560944]; RNASEH2B (BioGRID) [PMID 30560944]; RNF115 (BioGRID) [PMID 28536406]; RNF168 (IntAct/BioGRID) [PMID 19203578, 19500350, 27345151, 29499138, 31533041, 32424115].
H2AX interacts with RNF2 (BioGRID) [PMID 21676867, 26936624]; RNF20 (IntAct) [PMID 25640309]; RNF43 (BioGRID) [PMID 33188943]; RNF8 (IntAct/BioGRID) [PMID 18001824, 18001825, 22980979, 26507658, 28983621]; RPA2 (IntAct) [PMID 21052091]; RPA3 (DIP) [PMID 19666485]; RPL19 (IntAct/BioGRID) [PMID 28514442]; RPL23A (IntAct/BioGRID) [PMID 28514442]; RPL26 (BioGRID) [PMID 33961781]; RPL26L1 (IntAct/BioGRID) [PMID 28514442, 33961781]; RPL36 (BioGRID) [PMID 33961781]; RPL37 (BioGRID) [PMID 33961781]; RPL4 (BioGRID) [PMID 33961781]; RPL6 (BioGRID) [PMID 30598506]; RPL7A (BioGRID) [PMID 33961781]; RPL8 (IntAct/BioGRID) [PMID 28514442, 33961781]; RPLP0 (BioGRID) [PMID 33961781]; RPLP2 (IntAct/BioGRID) [PMID 20000738]; RPN2 (IntAct/BioGRID) [PMID 20000738]; RPS10 (IntAct/BioGRID) [PMID 20000738, 28514442, 33961781]; RPS15 (IntAct/BioGRID) [PMID 28514442, 33961781]; RPS16 (IntAct/BioGRID) [PMID 28514442, 33961781]; RPS18 (IntAct/BioGRID) [PMID 28514442, 33961781]; RPS2 (IntAct/BioGRID) [PMID 26186194, 28514442, 33961781]; RPS27A (IntAct/DIP/BioGRID) [PMID 19202061, 28514442, 33961781].
H2AX interacts with RPS28 (IntAct/BioGRID) [PMID 28514442, 33961781]; RPS3 (IntAct/BioGRID) [PMID 28514442, 33961781]; RPS3A (IntAct/BioGRID) [PMID 28514442, 33961781]; RPS5 (IntAct/BioGRID) [PMID 28514442, 33961781]; RPS6 (IntAct/BioGRID) [PMID 28514442]; RPS6KA3 (BioGRID) [PMID 21224359]; RPS9 (IntAct/BioGRID) [PMID 28514442]; RRP9 (BioGRID) [PMID 33961781]; RSF1 (BioGRID) [PMID 28242625]; RUVBL1 (BioGRID) [PMID 18285460, 28242625]; RUVBL2 (BioGRID) [PMID 28242625]; S100A4 (IntAct/BioGRID) [PMID 20000738]; SAP130 (BioGRID) [PMID 28242625]; SART1 (BioGRID) [PMID 33961781]; SCMH1 (IntAct/BioGRID) [PMID 24981860]; SCML2 (BioGRID) [PMID 31043422]; SET (BioGRID) [PMID 28242625]; SF3B2 (BioGRID) [PMID 33961781]; SIN3A (BioGRID) [PMID 28242625]; SIRT1 (IntAct) [PMID 22094255]; SIRT7 (BioGRID) [PMID 22586326]; SLC25A6 (IntAct/BioGRID) [PMID 20000738]; SMARCA1 (BioGRID) [PMID 28242625]; SMARCA2 (IntAct/BioGRID) [PMID 16932743, 20224553]; SMARCA4 (IntAct/BioGRID) [PMID 16932743, 20224553, 24413084, 28242625].
H2AX interacts with SMARCA5 (BioGRID) [PMID 28242625]; SMARCB1 (BioGRID) [PMID 28242625]; SMARCC1 (BioGRID) [PMID 28242625]; SMARCC2 (BioGRID) [PMID 28242625]; SMARCD1 (BioGRID) [PMID 28242625]; SMARCD2 (BioGRID) [PMID 28242625]; SMARCE1 (BioGRID) [PMID 28242625]; SMC1A (BioGRID) [PMID 26095369]; SMC3 (BioGRID) [PMID 26095369]; SMURF2 (BioGRID) [PMID 31533041]; SNAI1 (IntAct) [PMID 25640309]; SNCA (BioGRID) [PMID 33961781, 36634849]; SND1 (IntAct/BioGRID) [PMID 24981860]; SNRPB2 (BioGRID) [PMID 33961781]; SNRPE (BioGRID) [PMID 33961781]; SOD2 (IntAct/BioGRID) [PMID 20000738]; SRSF6 (BioGRID) [PMID 33961781]; SS18L2 (IntAct/BioGRID) [PMID 28514442, 33961781]; SSB (BioGRID) [PMID 16522924, 35831314]; SSBP1 (IntAct/BioGRID) [PMID 20000738]; SSRP1 (IntAct/BioGRID) [PMID 16522924, 18406329, 24981860, 28514442, 33961781, 35831314]; STAU1 (BioGRID) [PMID 36232890]; STK11 (IntAct/BioGRID) [PMID 25852190]; STK4 (BioGRID) [PMID 20921231]; SUMF2 (IntAct/BioGRID) [PMID 20000738].
H2AX interacts with SUPT16H (IntAct/BioGRID) [PMID 16522924, 18406329, 24981860, 28242625, 28514442, 33961781 and 1 more]; SUPT5H (IntAct/BioGRID/HPRD) [PMID 16169070, 28242625]; SUPT6H (IntAct/BioGRID) [PMID 28514442, 33961781]; SURF2 (IntAct/BioGRID) [PMID 26186194, 28514442, 33961781]; SUZ12 (BioGRID) [PMID 28242625]; SYNCRIP (IntAct/BioGRID) [PMID 20000738]; TAF1 (BIND) [PMID 12808131]; TAF1C (IntAct/BioGRID) [PMID 21900206]; TAF5L (IntAct/BioGRID) [PMID 21900206]; TAGLN2 (IntAct) [PMID 20000738]; TDP1 (IntAct) [PMID 19851285]; TERF2 (IntAct/BioGRID) [PMID 21044950, 21824286, 22157895]; TERF2IP (IntAct) [PMID 22157895]; THUMPD1 (BioGRID) [PMID 33961781]; TIAM2 (IntAct/BioGRID) [PMID 21900206]; TIFA (BioGRID) [PMID 29581234]; TIMELESS (IntAct/BioGRID) [PMID 28514442, 33961781]; TKT (IntAct/BioGRID) [PMID 20000738]; TMX1 (BioGRID) [PMID 20000738]; TOMM70 (IntAct) [PMID 36217030]; TONSL (IntAct/BioGRID) [PMID 28242625, 28514442, 33961781]; TOP1 (HPRD) [PMID 17158748]; TOP2A (IntAct) [PMID 20085707]; TOPORS (BioGRID) [PMID 22972498, 35061896]; TOR1A (IntAct/BioGRID) [PMID 20000738].
H2AX interacts with TOR1B (IntAct/BioGRID) [PMID 20000738]; TP53 (BioGRID) [PMID 16322227]; TP53BP1 (IntAct/BioGRID/HPRD) [PMID 12447390, 12607005, 12697768, 15364958, 17024177, 18001824 and 11 more]; TP53I3 (BioGRID) [PMID 20023697]; TPT1 (IntAct/DIP/BioGRID) [PMID 22451927]; TRAF6 (BioGRID) [PMID 27918549]; TRAIP (BioGRID) [PMID 27462463, 30165463]; TRAP1 (IntAct/BioGRID) [PMID 20000738]; TRIM28 (IntAct/BioGRID) [PMID 21317870, 21704408]; TRIM29 (BioGRID) [PMID 26095369]; TRIM67 (BioGRID) [PMID 36215168]; TSSK4 (BioGRID) [PMID 33961781]; TSSK6 (BioGRID) [PMID 15870294]; TUB (BioGRID) [PMID 33961781]; TXNDC12 (IntAct/BioGRID) [PMID 20000738]; TXNDC5 (IntAct) [PMID 20000738]; UBA52 (DIP) [PMID 19202061]; UBB (IntAct/DIP/BioGRID) [PMID 18001824, 19202061, 28242625]; UBC (IntAct/DIP/BioGRID) [PMID 19202061, 24196443]; UBE2O (BioGRID) [PMID 34921745]; UBE4A (BioGRID) [PMID 29499138]; UHRF1 (BioGRID) [PMID 28242625]; UIMC1 (IntAct/BioGRID) [PMID 18001824, 29499138, 31501894]; ULK1 (BioGRID) [PMID 28796254]; UPF1 (IntAct/BioGRID) [PMID 28514442].
H2AX interacts with UQCR11 (BioGRID) [PMID 33961781]; USP11 (BioGRID) [PMID 26507658, 31504778]; USP14 (BioGRID) [PMID 30425250]; USP17L2 (BioGRID) [PMID 24704006]; USP48 (BioGRID) [PMID 28242625, 33903120, 36607699]; USP49 (BioGRID) [PMID 35598681]; USP7 (BioGRID) [PMID 28242625, 31043422]; VAT1 (IntAct/BioGRID) [PMID 20000738]; VCP (BioGRID) [PMID 36300783]; VPS35 (IntAct/BioGRID) [PMID 20000738]; VRK1 (IntAct) [PMID 25923214]; WDR18 (BioGRID) [PMID 28242625]; WDR5 (BioGRID) [PMID 33022573]; WDR77 (HPRD) [PMID 17158748]; WIZ (BioGRID) [PMID 28242625]; WRAP53 (BioGRID) [PMID 25512560, 26734725, 27715493]; WRN (IntAct/BioGRID/HPRD) [PMID 15733840, 20802463]; XPC (IntAct/BioGRID) [PMID 19805520, 28242625, 28514442, 33961781]; XRCC1 (IntAct/BioGRID) [PMID 19851285, 33961781]; XRCC5 (IntAct/DIP/BioGRID/HPRD) [PMID 17158748, 18406329, 19666485, 20085707, 21679440]; XRCC6 (IntAct/DIP/BioGRID/HPRD) [PMID 15613478, 17158748, 18406329, 19666485, 20224553, 23145133 and 3 more]; YAF2 (BioGRID) [PMID 24981860]; YBX1 (IntAct/BioGRID) [PMID 28514442, 33961781]; YBX2 (IntAct/BioGRID) [PMID 28514442, 33961781]; YBX3 (IntAct/BioGRID) [PMID 28514442, 35831314].
H2AX interacts with YWHAB (IntAct/BioGRID) [PMID 20000738]; YWHAE (IntAct/BioGRID) [PMID 20000738]; YWHAQ (BioGRID) [PMID 20618440]; YWHAZ (IntAct/BioGRID) [PMID 20000738, 20618440]; ZBTB11 (BioGRID) [PMID 33961781]; ZBTB14 (BioGRID) [PMID 31757956]; ZBTB24 (IntAct/BioGRID) [PMID 28514442, 33961781]; ZC3H18 (IntAct/BioGRID) [PMID 29298432]; ZC3HAV1 (IntAct/BioGRID) [PMID 28514442, 33961781]; ZCCHC9 (IntAct/BioGRID) [PMID 28514442]; ZFAND2A (BioGRID) [PMID 33961781]; ZMAT1 (BioGRID) [PMID 33961781]; ZMYM2 (BioGRID) [PMID 28242625]; ZMYM3 (BioGRID) [PMID 28242625]; ZMYND8 (BioGRID) [PMID 28242625]; ZNF22 (IntAct/BioGRID) [PMID 28514442]; ZNF346 (BioGRID) [PMID 33961781]; ZNF420 (IntAct/BioGRID) [PMID 28514442, 33961781]; ZNF514 (IntAct/BioGRID) [PMID 24981860]; ZNF574 (IntAct/BioGRID) [PMID 28514442]; ZNF592 (BioGRID) [PMID 28242625]; ZNF653 (BioGRID) [PMID 33961781]; ZNF668 (BioGRID) [PMID 33961781]; ZNF687 (BioGRID) [PMID 28242625]; ZNF689 (BioGRID) [PMID 33961781].
H2AX interacts with ZRANB1 (BioGRID) [PMID 35944360]; ZSCAN25 (IntAct/BioGRID) [PMID 28514442].
H2AX is in a complex with CALM1 (CORUM) [PMID 16522924]; CALM2 (CORUM) [PMID 16522924]; CALM3 (CORUM) [PMID 16522924]; CALR (CORUM) [PMID 16522924]; DHX30 (CORUM) [PMID 16522924]; DHX9 (CORUM) [PMID 15613478]; EIF3L (CORUM) [PMID 16522924]; H2BC14 (CORUM) [PMID 16522924]; H2BC26 (CORUM) [PMID 16522924]; H2BC3 (CORUM) [PMID 16522924]; H4C1 (CORUM) [PMID 16522924]; H4C11 (CORUM) [PMID 16522924]; H4C12 (CORUM) [PMID 16522924]; H4C13 (CORUM) [PMID 16522924]; H4C14 (CORUM) [PMID 16522924]; H4C15 (CORUM) [PMID 16522924]; H4C16 (CORUM) [PMID 16522924]; H4C2 (CORUM) [PMID 16522924]; H4C3 (CORUM) [PMID 16522924]; H4C4 (CORUM) [PMID 16522924]; H4C5 (CORUM) [PMID 16522924]; H4C6 (CORUM) [PMID 16522924]; H4C8 (CORUM) [PMID 16522924]; H4C9 (CORUM) [PMID 16522924]; HNRNPR (CORUM) [PMID 16522924].
H2AX is in a complex with HSPA5 (CORUM) [PMID 16522924]; MDC1 (CORUM) [PMID 12607005]; NPM1 (CORUM) [PMID 16522924]; PABPC1 (CORUM) [PMID 16522924]; PARP1 (CORUM) [PMID 16522924]; PTCD3 (CORUM) [PMID 16522924]; SSB (CORUM) [PMID 16522924]; SSRP1 (CORUM) [PMID 16522924]; SUPT16H (CORUM) [PMID 16522924]; TP53BP1 (CORUM) [PMID 12607005]; XRCC6 (CORUM) [PMID 15613478]; YBX3 (CORUM) [PMID 16522924].